microRNA set: quercetin 2,3-dioxygenase activity (GO:0008127)
Species: Homo sapiens
Database: miEAA, GO Annotations indirect mature

microRNAs (1):
- hsa-miR-1-3p
